Organism: Mus musculus
Source: miEAA, GO Annotations indirect mature

microRNAs (23):
- mmu-miR-1264-3p
- mmu-miR-128-3p
- mmu-miR-129-5p
- mmu-miR-132-3p
- mmu-miR-150-5p
- mmu-miR-15a-5p
- mmu-miR-17-5p
- mmu-miR-19b-3p
- mmu-miR-20a-5p
- mmu-miR-223-3p
- mmu-miR-26a-5p
- mmu-miR-324-3p
- mmu-miR-335-3p
- mmu-miR-340-5p
- mmu-miR-344d-3p
- mmu-miR-344e-3p
- mmu-miR-410-3p
- mmu-miR-425-5p
- mmu-miR-5127
- mmu-miR-539-5p
- mmu-miR-590-3p
- mmu-miR-665-3p
- mmu-miR-9-5p

microRNA set: protein acetylation (GO:0006473)
